GO term: carbohydrate derivative biosynthetic process
Species: Bos taurus
Database: Gene Ontology annotations
Description: The chemical reactions and pathways resulting in the formation of carbohydrate derivative.
Identifier: GO:1901137
Synonyms: carbohydrate derivative anabolism; carbohydrate derivative biosynthesis; carbohydrate derivative formation; carbohydrate derivative synthesis
Parent terms: is a biosynthetic process; is a carbohydrate derivative metabolic process
Child terms with annotated genes: aminoglycan biosynthetic process (21); dolichol-linked oligosaccharide biosynthetic process (17); glycoprotein biosynthetic process (207); nucleotide-sugar biosynthetic process (20); glycolipid biosynthetic process (58); glyceraldehyde-3-phosphate biosynthetic process (3); glycerol-3-phosphate biosynthetic process (5); amino sugar biosynthetic process (7); deoxyribose phosphate biosynthetic process (13); ribose phosphate biosynthetic process (106); Lewis x epitope biosynthetic process (2); glycosyl compound biosynthetic process (15)
Aspect: biological process
Further genes annotated only to more specific terms: 399
Evidence codes: IDA direct assay; IEA electronic annotation; ISS sequence or structural similarity

Genes annotated directly (2):
- FUT6 (fucosyltransferase 6): involved in, ISS
- B4GALT1 (beta-1,4-galactosyltransferase 1): involved in, IDA PMID:23754284

Genes annotated directly: involved in, IEA (5):
GFPT1, GFPT2, ST6GALNAC1, ST6GALNAC2, UCKL1
